# p003

Organism: Homo sapiens
Source: Harmonizome dataset GeneRIF Biological Term Annotations
Set type: biological term
Association: gene-biological term associations from literature-supported statements describing functions of genes
Measurement: association by literature curation

Genes (29):
- TNF (tumor necrosis factor)
- F2 (coagulation factor II, thrombin)
- LTBP4 (latent transforming growth factor beta binding protein 4)
- HTR2C (5-hydroxytryptamine receptor 2C)
- BRCA1 (BRCA1 DNA repair associated)
- TERT (telomerase reverse transcriptase)
- MMP1 (matrix metallopeptidase 1)
- IL10 (interleukin 10)
- ATP1A1 (ATPase Na+/K+ transporting subunit alpha 1)
- NOS3 (nitric oxide synthase 3)
- FTO (FTO alpha-ketoglutarate dependent dioxygenase)
- BRCA2 (BRCA2 DNA repair associated)
- CD68 (CD68 molecule)
- RECK (reversion inducing cysteine rich protein with kazal motifs)
- WWC1 (WW and C2 domain containing 1)
- MAOA (monoamine oxidase A)
- ATG16L1 (autophagy related 16 like 1)
- MMP20 (matrix metallopeptidase 20)
- BCHE (butyrylcholinesterase)
- BCL2 (BCL2 apoptosis regulator)
- XRCC1 (X-ray repair cross complementing 1)
- OR7D4 (olfactory receptor family 7 subfamily D member 4)
- GSTM1 (glutathione S-transferase mu 1)
- MMP26 (matrix metallopeptidase 26)
- DRD4 (dopamine receptor D4)
- MUC5B (mucin 5B, oligomeric mucus/gel-forming)
- PCK1 (phosphoenolpyruvate carboxykinase 1)
- HTR1A (5-hydroxytryptamine receptor 1A)
- IL6 (interleukin 6)
